# mitochondrion organization

Organism: Danio rerio
Source: Gene Ontology annotations
Aspect: biological process
Evidence codes: IBA biological aspect of ancestor; IEA electronic annotation; IMP mutant phenotype; ISS sequence or structural similarity

A process that is carried out at the cellular level which results in the assembly, arrangement of constituent parts, or disassembly of a mitochondrion; includes mitochondrial morphogenesis and distribution, and replication of the mitochondrial genome as well as synthesis of new mitochondrial components.

Genes annotated directly (9):
- agtpbp1 (ATP/GTP binding carboxypeptidase 1): involved in, ISS
- cep89 (centrosomal protein 89): involved in, IEA; IBA
- cluha (CLUH binding protein of NUMT mRNA a): involved in, ISS; IEA
- msto1 (misato mitochondrial distribution and morphology regulator 1): involved in, IEA; IBA
- mtfr1 (mitochondrial fission regulator 1): involved in, ISS
- opa1 (OPA1 mitochondrial dynamin like GTPase): acts upstream of or within, IMP PMID:23516612
- rrm2b (ribonucleotide reductase M2 b): acts upstream of or within, IMP PMID:32931159
- supv3l1 (SUV3-like helicase): involved in, ISS
- tmem11 (transmembrane protein 11): involved in, IEA; ISS

Genes annotated directly: involved in, IEA (13):
fis1 mtx3 mfn1b htra2-15 rhot2 lig3 cluhb mief2 mief1 rhot1a mfn2 mfn1a si:ch211-11k18.4

Genes annotated directly: involved in, IBA (8):
- letm1 (leucine zipper and EF-hand containing transmembrane protein 1)
- lonp1 (lon peptidase 1, mitochondrial)
- phb2b (prohibitin 2b)
- ptcd2 (pentatricopeptide repeat domain 2)
- vps13a (vacuolar protein sorting 13 homolog A)
- vps13c (vacuolar protein sorting 13 homolog C)
- yme1l1b (YME1-like 1b)
- zgc:152986 (zgc:152986)

Further genes annotated to more specific terms (90):
mffb, si:dkey-88p24.11, chchd7, bnip4, ndufaf7, mtfp1, oxa1l, coa1, cox18, ndufaf6, mffa, miga2, slc25a46, ecsit, coa5, timmdc1, cibar1, spata18, stmp1, ndufaf2, atpaf1, mt-nd2, uqcc2, sdhaf4, timm9,
tmem223, bcs1l, cox7a2l, sdhaf1, tafazzin, pet100, uqcc3, timm13, slc25a42, dnajc11b, mt-nd5, dnm1l, chchd6a, ndufaf5, micos13, tmem126a, mt-nd1, usp30, ndufaf8, lyrm2, oma1, mtfr2, cox20, sdhaf3, atp23,
bnip3, smim20, stard7, atg3, timm50, ttc19, sco1, aifm2, chchd4a, cox7a2b, uqcc6, timm10, timm23a, nme3, ptpmt1, lyrm7, si:dkey-82o10.4, coa4, bcl2b, cox7a1, coa3b, agk, ndufaf4, pld6, apooa,
uqcc4, mt-nd4, timm22, ndufaf3, coa3a, tmem70, bcl2l16, sdhaf2, sco2, chchd6b, miga1, romo1, rab5if, tmem186, ndufs4

Identifier: GO:0007005
Synonyms: mitochondria organization; mitochondrial biogenesis; mitochondrial organization; mitochondrion biogenesis; mitochondrion organisation
Parent terms: is a organelle organization
Child terms with annotated genes: mitochondrial fission (8); mitochondrial membrane organization (27); mitochondrial fusion (9); apoptotic mitochondrial changes (9); mitochondrial respiratory chain complex assembly (53); mitochondrial protein catabolic process (1); mitochondrial respirasome assembly (5)
